Organism: Canis lupus familiaris
Source: Gene Ontology annotations
Aspect: biological process
Evidence codes: IEA electronic annotation

Genes annotated directly (2):
- MON1B (MON1 homolog B, secretory trafficking associated): involved in, IEA
- USF1 (upstream transcription factor 1): involved in, IEA

GO term: late viral transcription
The transcription of the final group of viral genes of the viral life cycle, following middle transcription, or where middle transcription doesn't occur, following early transcription. Involves the transcription of genes encoding structural proteins.
Identifier: GO:0019086
Parent terms: is a viral transcription
